Transcription factor: ZNF772 (zinc finger protein 772)
Species: Homo sapiens
Database: ChEA3 tissue library, breast
Content: genes co-expressed with the factor in samples of this tissue

Co-expressed genes (300):
ACBD7, ZNF250, TYW5, ZNF283, ZNF329, ZNF765, ZNF549, ZNF891, RP11-307A17.2, ZNF321P, BMPR1A, NMNAT1, ZNF28, DHODH, SCAI, ZBTB8B, TCF23, ALG11, AC136289.1, PAPOLG, FUT1, NPAP1P3, ZNF100, ZNF776, C2CD3,
UEVLD, ZNF606, ZNF623, RP11-169L17.3, ZNF483, ZNF675, CCDC125, ATP1A4, WDR31, PCDHGA6, ZNF850, LYRM7, ZNF417, CTD-2245F17.3, DNAL1, TMEM67, CATSPER2, ZNF724, ZNF253, RP11-308D16.2, FAM47E, ZNF619, ZNF716, METTL6, HYKK,
RP11-111M22.2, C5AR2, ZNF713, AC008072.1, OR7D2, DRAXIN, RP11-10O17.1, FAM221A, MED9, ZNF829, ZNF674, DTWD2, ZNF566, LCA5L, NR5A2, MCF2L2, ZNF347, KIAA2012, DPY19L2P2, LRRTM4, SEC22A, RP11-455G16.1, PRR23C, ZNF596, ZRANB3,
ZNF225, TTLL9, USP37, PHLPP2, GEMIN6, CFAP221, DCDC1, AP4S1, CFAP97D1, ATP6V0A2, DLEU1, RP11-58E21.1, ZSCAN22, AP006285.1, AP006285.2, RP4-701O16.5, SMIM31, ZNF567, ZNF726, IGFL4, DZIP3, ZKSCAN3, EFCAB11, CREG2, PATE4,
TPM3P9, CA5A, PUS7L, IZUMO1, TSSC2, ZNF468, AFG2A, THAP6, ZNF556, ZNF774, ZYG11A, ZNF543, UNC80, RP11-586D19.1, RP11-74M13.4, RP11-570L14.1, TCEANC2, ZNF605, TOR1AIP2, FAM106A, ZNF419, AC016712.1, NPAP1, AIRE, ZNF383,
MTCO1P25, GTF2IP7, OLA1P3, SLC27A5, CDHR4, ZNF519, CHRNA7, ZNF708, MTND4P30, CYB5R4, ZNF8, CEP97, ZNF670-ZNF695, ZNF791, C4BPB, MTO1, CYB5R5, SAG, TVP23C, C2orf81, GOLGA6L22, PABIR3, METTL2B, MSANTD1, PRDM7,
TMEM236, CIBAR1P2, VENTX, GADL1, DACT3, PPIP5K2, ZNF221, SLC6A20, CDH8, WDR17, MEIOC, ARHGAP42P5, EFCAB12, LRIG2, ZNF525, HAMP, TMC2, TOGARAM1, RP11-551L14.4, BNIP3P28, FIRRM, MRPL42, ZNF544, SPEF2, WDR89,
ZNF345, ZNF430, LMNTD1, GALR1, RP11-365F18.3, PSPN, SULT1C2, GTPBP10, ZFP30, LRTOMT, ZNF773, ZNF226, KCTD18, ZNF490, ZNF620, KIR3DX1, LILRA5, SLC26A8, ACOXL, NPFFR1, GSG1, MYOM3, GYG2P1, LRMDA, FGF13,
SCRN3, ZNF445, ZNF568, RP11-266L9.1, KSR2, MORN3, PPP5D1P, LINC02210, SULT1C5P, SERPINA10, SYT5, EYS, SLC36A2, RPS6KA5, ZNF766, GABRG3, AKAP5, STK33, SMG1P7, TTC34, IYD, INSL6, TMEM192, UTS2B, XPNPEP3,
CDH18, CFL1P1, ZNF564, TMEM116, HUNK, IRAK1BP1, LCTL, PAAF1, MOBP, ZNF714, BBS5, RGR, NPHP1, FOXL2NB, OAZ3, ZNF793, HLA-L, REDIC1, KATNAL2, CCDC38, IDO2, SLC24A4, SEC14L6, CTD-2192J16.17, ZNF440,
ZNF429, PPEF2, LRRC37A9P, AICDA, SNX29P2, SIGLEC8, RP11-484L7.2, OR51E2, ZNF470, RP11-313J2.1, SLC22A20P, ZNF780A, TEX9, ZNF124, TOGARAM2, RASEF, RP11-77H9.1, LRRC57, AL023806.1, POU6F2, MYT1L, CT476828.21, CT476828.5, ATCAY, C1QTNF9,
TUNAR, CTD-2311M21.2, BSND, RDH16, HTR3B, PCDHA4, UBE2L5, ZNF230, KIF6, CCDC27, UNC13C, GUSBP5, ZNF134, AL354828.2, XKR9, NAP1L6P, PCDHA10, ZNF90P3, POFUT3, ASPA, PIGP, ZNF562, ZFP14, CACNB4, AKAP6
